bacterial-type flagellum
Homo sapiens, Harmonizome dataset COMPARTMENTS Text-mining Protein Localization Evidence Scores

A motor complex composed of an extracellular helical protein filament coupled to a rotary motor embedded in the cell envelope. (Gene Ontology, GO_0009288)

Set type: cellular component
Association: protein-cellular component associations from automated text-mining of biomedical literature
Measurement: association by text-mining

Genes (61):
TLR5, NFYB, FLII, HAP1, SUSD4, WRNIP1, HSPA9, CRISP1, KCMF1, DNAH8, FEM1B, CLPX, EXOSC5, IDI1, NLRC4, GLRA1, TPRG1L, SRM, CLPP, NDST1, IL9, GALE, CAT, GPR162, HSPD1,
YJU2B, NAIP, DMTN, FCER1A, GALNS, UBR5, TRPC7, TLR4, LAP3, KLK7, P4HTM, CXCL8, USP9X, DUT, CD4, SUMF2, HMBS, CYCS, TSPO, CXCR1, CA3, PSMD4, MPIG6B, SCN3A, MYD88,
CA2, NOD1, LYZ, CCL13, OPA1, MECOM, GUSB, PDGFB, ALPG, ALPL, ALPP
